Organism: Drosophila melanogaster
Source: Gene Ontology annotations
Aspect: molecular function
Evidence codes: IBA biological aspect of ancestor; IEA electronic annotation

Genes annotated directly: enables, IEA; IBA (4):
Fer2LCH, Fer3HCH, fh, Fer1HCH

GO term: ferric iron binding
Binding to a ferric iron ion, Fe(III).
Identifier: GO:0008199
Parent terms: is a iron ion binding
